# apraxia

Organism: Xenopus laevis
Source: Alliance of Genome Resources disease annotations
Evidence codes: IEA electronic annotation

An agnosia that is a loss of the ability to map out physical actions in order to repeat them in functional activities.

Associated genes (1):
- smg9.S (SMG9 nonsense mediated mRNA decay factor S homeolog): implicated via orthology, IEA based on SMG9 (Hsa)

Further genes annotated to more specific terms (9):
pnkp.S, foxp2.S, zc4h2.S, pik3r5.S, aptx.L, foxp2.L, pik3r5.L, zc4h2.L, setx.L

Identifier: DOID:0060135
Synonyms: apraxia of phonation; apraxias; articulatory apraxia; Articulatory Dyspraxia; articulatory dyspraxias; CAS
Parent terms: is a agnosia; is a Psychomotor Disorders
Child terms with annotated genes: early-onset ataxia with oculomotor apraxia and hypoalbuminemia (1); spinocerebellar ataxia with axonal neuropathy 2 (1); ataxia-oculomotor apraxia 3 (2); Wieacker-Wolff syndrome (2); ataxia-oculomotor apraxia 4 (1); speech-language disorder-1 (2)
